GO term: clathrin adaptor complex
Species: Bos taurus
Database: Gene Ontology annotations
Description: A membrane coat adaptor complex that links clathrin to a membrane.
Identifier: GO:0030131
Parent terms: is a AP-type membrane coat adaptor complex; part of clathrin coat
Child terms with annotated genes: AP-1 adaptor complex (10); AP-2 adaptor complex (8)
Aspect: cellular component
Evidence codes: IEA electronic annotation

Genes annotated directly: part of, IEA (17):
- AP1B1 (adaptor related protein complex 1 subunit beta 1)
- AP1M1 (adaptor related protein complex 1 subunit mu 1)
- AP1M2 (adaptor related protein complex 1 subunit mu 2)
- AP2A2 (adaptor related protein complex 2 subunit alpha 2)
- AP2B1 (adaptor related protein complex 2 subunit beta 1)
- AP2M1 (adaptor related protein complex 2 subunit mu 1)
- AP3B1 (adaptor related protein complex 3 subunit beta 1)
- AP3M1 (adaptor related protein complex 3 subunit mu 1)
- AP3M2 (adaptor related protein complex 3 subunit mu 2)
- AP4B1 (adaptor related protein complex 4 subunit beta 1)
- AP4M1 (adaptor related protein complex 4 subunit mu 1)
- ARCN1 (archain 1)
- FCHO1 (FCH and mu domain containing endocytic adaptor 1)
- FCHO2 (FCH and mu domain containing endocytic adaptor 2)
- SGIP1 (SH3GL interacting endocytic adaptor 1)
- STON1 (stonin 1)
- STON2 (stonin 2)

Further genes annotated to more specific terms (10):
- AP1G1 (adaptor related protein complex 1 subunit gamma 1)
- AP1G2 (adaptor related protein complex 1 subunit gamma 2)
- AP1S1 (adaptor related protein complex 1 subunit sigma 1)
- AP1S2 (adaptor related protein complex 1 subunit sigma 2)
- AP1S3 (adaptor related protein complex 1 subunit sigma 3)
- AP2S1 (adaptor related protein complex 2 subunit sigma 1)
- CLBA1 (clathrin binding box of aftiphilin containing 1)
- EPS15 (epidermal growth factor receptor pathway substrate 15)
- SLC18A3 (solute carrier family 18 member A3)
- TBC1D5 (TBC1 domain family member 5)
